Organism: Canis lupus familiaris
Source: Gene Ontology annotations
Aspect: biological process
Evidence codes: IEA electronic annotation

Genes annotated directly (1):
- ABCG4 (ATP binding cassette subfamily G member 4): involved in, IEA

GO term: cellular response to high density lipoprotein particle stimulus
Any process that results in a change in state or activity of a cell (in terms of movement, secretion, enzyme production, gene expression, etc.) as a result of a high density lipoprotein particle stimulus.
Identifier: GO:0071403
Synonyms: cellular response to high-density lipoprotein particle stimulus
Parent terms: is a cellular response to lipoprotein particle stimulus
